Organism: Homo sapiens
Source: DISEASES (Jensen lab), knowledge channel; confidence from 1 to 5

Genes annotated directly (1):
- SCN9A (sodium voltage-gated channel alpha subunit 9): confidence 5, MedlinePlus

Term: Marsili syndrome
A syndrome that is characterized by a lowered ability to sense pain, to experience temperature, and to sweat and that has material basis in heterozygous mutation in the ZFHX2 gene on chromosome 14q11.
Identifier: DOID:0081075
Synonyms: Congenital Analgesia, Autosomal Dominant; Indifference to Pain, Congenital, Autosomal Dominant; INSENSITIVITY TO PAIN, CONGENITAL, AUTOSOMAL DOMINANT; MARSIS
Parent terms: is a hereditary sensory and autonomic neuropathy; is a autosomal dominant disease; is a Congenital Pain Insensitivity
